Organism: Homo sapiens
Source: GenCC gene-disease validity submissions

Genes (2):
- LMBR1 (limb development membrane protein 1): supportive (autosomal dominant, Orphanet) PMID:24456159; strong (autosomal dominant, PanelApp Australia)
- SHH (sonic hedgehog signaling molecule): supportive (autosomal dominant, Orphanet)

Disease: syndactyly type 4
Identifier: MONDO:0008515
